Organism: Mus musculus
Source: Alliance of Genome Resources curated wild-type expression (part 1 of 6)
Aspect: anatomical structure
Further genes annotated only to more specific terms: 326

Genes expressed here (2935):
- 1810015C11Rik: (TS23, RNA in situ) PMID:16602821
- 2410002F23Rik: (TS23, RNA in situ) PMID:16602821
- 4833439L19Rik: (TS23, RNA in situ) PMID:16602821
- 4930507D05Rik: (TS23, RNA in situ) PMID:16602821
- 9130024F11Rik: (TS22, RNA in situ) PMID:14681479; (TS22, RNA in situ) PMID:17953485
- 9630010G10Rik: (TS23, RNA in situ) PMID:16602821
- A330009N23Rik: (TS23, RNA in situ) PMID:16602821
- A330076H08Rik: (TS23, RNA in situ) PMID:16602821
- Aacs: (TS22, RNA in situ) PMID:14681479
- Aadac: (TS22, RNA in situ) PMID:14681479
- Aars1 (alanyl-tRNA synthetase 1): (TS22, RNA in situ) PMID:14681479
- Aatf: (TS23, RNA in situ) PMID:16602821
- AB041806: (TS23, RNA in situ) PMID:16602821
- Abca1: (TS22, RNA in situ) PMID:14681479
- Abcb1a: (TS23, RNA in situ) PMID:16602821
- Abcb6: (TS23, RNA in situ) PMID:16602821
- Abcb7 (ATP-binding cassette, sub-family B member 7): (TS23, RNA in situ) PMID:16602821
- Abcb8: (TS23, RNA in situ) PMID:16602821
- Abcb9: (TS22, RNA in situ) PMID:14681479
- Abcc5: (TS22, RNA in situ) PMID:14681479
- Abcc9 (ATP-binding cassette, sub-family C member 9): (TS22, RNA in situ) PMID:14681479
- Abcd2: (TS22, RNA in situ) PMID:14681479
- Abcd3: (TS22, RNA in situ) PMID:14681479
- Abcd4: (TS22, RNA in situ) PMID:14681479
- Abcf2: (TS22, RNA in situ) PMID:14681479
- Abcg1: (TS22, RNA in situ) PMID:14681479
- Abcg4: (TS22, RNA in situ) PMID:14681479
- Abhd4: (TS23, RNA in situ) PMID:16602821
- Abhd5: (TS23, RNA in situ) PMID:16602821
- Abi1 (abl interactor 1): (TS28, RNA in situ) PMID:10995551
- Abi2: (TS28, RNA in situ) PMID:10995551
- Abi3bp: (TS28, RT-PCR) PMID:19302145
- Abl1: (TS22, RNA in situ) PMID:14681479
- Abr (active BCR-related gene): (TS23, RNA in situ) PMID:16602821
- Abracl: (TS22, RNA in situ) PMID:14681479
- Acaa1a: (TS22, RNA in situ) PMID:14681479
- Acaa2: (TS22, RNA in situ) PMID:14681479
- Acaca: (TS22, RNA in situ) PMID:14681479
- Acad11: (TS23, RNA in situ) PMID:16602821
- Acad8 (acyl-Coenzyme A dehydrogenase family, member 8): (TS22, RNA in situ) PMID:14681479
- Acad9 (acyl-Coenzyme A dehydrogenase family, member 9): (TS22, RNA in situ) PMID:14681479
- Acadl: (TS22, RNA in situ) PMID:14681479
- Acadm: (TS22, RNA in situ) PMID:14681479; (TS23, RNA in situ) PMID:16602821
- Acadsb: (TS22, RNA in situ) PMID:14681479
- Acadvl (acyl-Coenzyme A dehydrogenase, very long chain): (TS22, RNA in situ) PMID:14681479
- Acap3: (TS28, RNA in situ) PMID:27330119
- Acat2: (TS22, RNA in situ) PMID:14681479
- Ackr1: (TS23, RNA in situ) PMID:16602821
- Ackr2: (TS23, RNA in situ) PMID:16602821
- Ackr3: (TS23, RNA in situ) PMID:16602821; (TS21, RNA in situ) PMID:21220100
- Ackr4: (TS23, RNA in situ) PMID:16602821
- Ackr5: (TS23, RNA in situ) PMID:16602821
- Acly (ATP citrate lyase): (TS22, RNA in situ) PMID:14681479
- Aco1: (TS22, RNA in situ) PMID:17626619; (TS22, RNA in situ) PMID:14681479
- Aco2: (TS22, RNA in situ) PMID:14681479; (TS22, RNA in situ) PMID:17626619; 1 more
- Acot1: (TS22, RNA in situ) PMID:14681479
- Acot2: (TS22, RNA in situ) PMID:14681479
- Acot3: (TS22, RNA in situ) PMID:14681479
- Acot4: (TS22, RNA in situ) PMID:14681479
- Acot7: (TS23, RNA in situ) PMID:16602821
- Acox1: (TS22, RNA in situ) PMID:14681479
- Acp1: (TS23, RNA in situ) PMID:16602821; (TS22, RNA in situ) PMID:14681479
- Acp2: (TS23, RNA in situ) PMID:16602821; (TS22, RNA in situ) PMID:14681479
- Acsbg1: (TS23, RNA in situ) PMID:16602821; (TS22, RNA in situ) PMID:14681479
- Acsl3: (TS22, RNA in situ) PMID:14681479
- Acsl6: (TS22, RNA in situ) PMID:14681479
- Acss1 (acyl-CoA synthetase short-chain family member 1): (TS22, RNA in situ) PMID:14681479
- Acss2: (TS22, RNA in situ) PMID:14681479
- Acta2: (TS22, RNA in situ) PMID:34321999
- Actb: (TS22, RNA in situ) PMID:34321999
- Actc1: (TS23, RNA in situ) PMID:16602821; (TS22, RNA in situ) PMID:14681479
- Actg1 (actin, gamma, cytoplasmic 1): (TS23, RNA in situ) PMID:16602821
- Actl6a: (TS23, RNA in situ) PMID:16602821
- Actl6b: (TS24, RT-PCR) PMID:30995482; (TS26, RT-PCR) PMID:30995482; 1 more
- Actr10: (TS22, RNA in situ) PMID:14681479
- Acvr1 (activin A receptor, type 1): (TS23, RNA in situ) PMID:16602821
- Acvr1b: (TS23, RNA in situ) PMID:16602821
- Acvr1c: (TS23, RNA in situ) PMID:16602821
- Acvr2a: (TS23, RNA in situ) PMID:16602821
- Acvr2b: (TS23, RNA in situ) PMID:16602821
- Acvrl1: (TS23, RNA in situ) PMID:16602821
- Adam11 (a disintegrin and metallopeptidase domain 11): (TS23, RNA in situ) PMID:16602821; (TS20, RNA in situ) PMID:12088751
- Adamts1 (ADAM metallopeptidase with thrombospondin type 1 motif 1): (TS22, RNA in situ) PMID:14681479
- Adamts5: (TS22, RT-PCR) PMID:18799682
- Adar (adenosine deaminase, RNA-specific): (TS23, RNA in situ) PMID:16602821; (TS22, RNA in situ) PMID:14681479
- Adarb1: (TS23, RNA in situ) PMID:16602821
- Adarb2: (TS22, RNA in situ) PMID:14681479
- Adat1: (TS22, RNA in situ) PMID:14681479
- Adcy1: (TS22, RNA in situ) PMID:14681479
- Adcy2: (TS22, RNA in situ) PMID:14681479; (TS23, RNA in situ) PMID:16602821
- Adcy3: (TS22, RNA in situ) PMID:14681479
- Adcy4: (TS22, RNA in situ) PMID:14681479
- Adcy5: (TS22, RNA in situ) PMID:14681479
- Adcy6: (TS23, RNA in situ) PMID:16602821; (TS22, RNA in situ) PMID:14681479
- Adcy7: (TS22, RNA in situ) PMID:14681479
- Adcy8: (TS22, RNA in situ) PMID:14681479; (TS22, RNA in situ) PMID:17953485
- Adcy9 (adenylate cyclase 9): (TS22, RNA in situ) PMID:14681479
- Adcyap1: (TS28, knock-in reporter) PMID:25071457; (TS23, RNA in situ) PMID:16602821
- Adgrl1: (TS23, RNA in situ) PMID:16602821
- Adh5: (TS22, RNA in situ) PMID:14681479
- Adk: (TS22, RNA in situ) PMID:14681479; (TS27, immunohistochemistry) PMID:33863781; 1 more
- Adnp: (TS23, RNA in situ) PMID:16602821
- Adora2a: (TS23, RNA in situ) PMID:16602821
- Adora2b: (TS23, RNA in situ) PMID:16602821
- Adra1b: (TS23, RNA in situ) PMID:16602821
- Adra2a: (TS23, RNA in situ) PMID:16602821
- Adra2b (adrenergic receptor, alpha 2b): (TS23, RNA in situ) PMID:16602821
- Adra2c: (TS23, RNA in situ) PMID:16602821
- Adrb2: (TS23, RNA in situ) PMID:16602821
- Adrb3: (TS23, RNA in situ) PMID:16602821
- Adsl: (TS23, RNA in situ) PMID:16602821; (TS22, RNA in situ) PMID:14681479
- Adss2: (TS22, RNA in situ) PMID:14681479
- Aff1: (TS22, RNA in situ) PMID:14681479
- Aff2: (TS23, RNA in situ) PMID:16602821; (TS22, RNA in situ) PMID:14681479
- Aff3: (TS23, RNA in situ) PMID:16602821; (TS22, RNA in situ) PMID:14681479
- Aff4: (TS22, RNA in situ) PMID:14681479
- Agap1: (TS23, RNA in situ) PMID:16602821
- Agbl1: (TS23, RNA in situ) PMID:16602821
- Agk: (TS22, RNA in situ) PMID:14681479
- Agl (amylo-1,6-glucosidase, 4-alpha-glucanotransferase): (TS22, RNA in situ) PMID:14681479
- Agpat3: (TS22, RNA in situ) PMID:14681479
- Agpat5: (TS22, RNA in situ) PMID:14681479
- Agps: (TS22, RNA in situ) PMID:14681479
- Agrn (agrin): (TS26, RT-PCR) PMID:30995482; (TS28, RT-PCR) PMID:30995482; 1 more
- Agt: (TS23, RNA in situ) PMID:16602821
- Agtpbp1: (TS23, RNA in situ) PMID:16602821
- Agtr1a: (TS23, RNA in situ) PMID:16602821
- Ahctf1: (TS23, RNA in situ) PMID:16602821
- Ahcy: (TS22, RNA in situ) PMID:14681479
- Ahcyl1: (TS22, RNA in situ) PMID:14681479
- Ahi1: (TS28, RT-PCR) PMID:30995482; (TS27, RT-PCR) PMID:30995482; 1 more
- AI606473: (TS22, RNA in situ) PMID:14681479
- Aif1: (TS28, immunohistochemistry) PMID:35604347; (TS27, immunohistochemistry) PMID:35604347
- Aifm2: (TS23, RNA in situ) PMID:16602821
- Ak2: (TS22, RNA in situ) PMID:14681479
- Ak3: (TS22, RNA in situ) PMID:14681479
- Ak4: (TS23, RNA in situ) PMID:16602821; (TS22, RNA in situ) PMID:14681479
- Akap10: (TS23, RNA in situ) PMID:16602821
- Akap12 (A kinase anchor protein 12): (TS23, RNA in situ) PMID:16602821
- Akap6 (A kinase anchor protein 6): (TS23, RNA in situ) PMID:16602821
- Akap8: (TS22, RNA in situ) PMID:14681479; (TS23, RNA in situ) PMID:16602821
- Akap8l: (TS23, RNA in situ) PMID:16602821
- Akap9: (TS23, RNA in situ) PMID:16602821
- Akna: (TS22, RNA in situ) PMID:14681479; (TS23, RNA in situ) PMID:16602821
- Akr1a1 (aldo-keto reductase family 1, member A1): (TS22, RNA in situ) PMID:14681479
- Akr1b1 (aldo-keto reductase family 1 member B): (TS22, RNA in situ) PMID:14681479
- Akt1 (Akt serine/threonine kinase 1): (TS28, immunohistochemistry) PMID:23897647; (TS27, western) PMID:23056358; 2 more
- Akt2: (TS27, western) PMID:23056358; (TS23, RNA in situ) PMID:16602821
- Akt3: (TS23, RNA in situ) PMID:16602821; (TS27, western) PMID:23056358
- Aldh18a1: (TS22, RNA in situ) PMID:14681479
- Aldh1a3: (TS22, RNA in situ) PMID:14681479
- Aldh2: (TS22, RNA in situ) PMID:14681479
- Aldh3a2 (aldehyde dehydrogenase family 3, subfamily A2): (TS22, RNA in situ) PMID:14681479
- Aldh4a1: (TS22, RNA in situ) PMID:14681479
- Aldh6a1: (TS23, RNA in situ) PMID:16602821
- Aldh7a1 (aldehyde dehydrogenase family 7, member A1): (TS23, RNA in situ) PMID:16602821; (TS22, RNA in situ) PMID:14681479
- Aldoa: (TS22, RNA in situ) PMID:14681479; (TS22, RNA in situ) PMID:17626619
- Aldob: (TS22, RNA in situ) PMID:17626619
- Aldoc: (TS27, immunohistochemistry) PMID:27225772; (TS22, RNA in situ) PMID:14681479; 2 more
- Alg2: (TS22, RNA in situ) PMID:14681479
- Alg8: (TS22, RNA in situ) PMID:14681479
- Alk: (TS23, RNA in situ) PMID:16602821
- Alms1: (TS23, RNA in situ) PMID:16602821
- Als2: (TS28, knock-in reporter) PMID:15686953
- Amd1: (TS22, RNA in situ) PMID:14681479
- Amd2: (TS22, RNA in situ) PMID:14681479
- Amigo1: (TS23, RNA in situ) PMID:16602821
- Angpt2 (angiopoietin 2): (TS23, RNA in situ) PMID:16602821
- Ank1: (TS23, RNA in situ) PMID:16602821
- Ank2: (TS23, RNA in situ) PMID:16602821
- Ank3 (ankyrin 3, epithelial): (TS26, RT-PCR) PMID:30995482; (TS28, immunohistochemistry) PMID:22763697; 2 more
- Ankk1: (TS25, immunohistochemistry) PMID:27166167
- Ankrd54: (TS23, RNA in situ) PMID:16602821
- Ano10: (TS26, RNA in situ) PMID:19059364
- Anp32a: (TS22, RNA in situ) PMID:14681479
- Anpep: (TS22, RNA in situ) PMID:14681479
- Antxr1: (TS26, RT-PCR) PMID:30995482
- Anxa5: (TS23, RNA in situ) PMID:16602821
- Anxa7: (TS23, immunohistochemistry) PMID:15819996; (TS21, immunohistochemistry) PMID:15819996; 1 more
- Ap1s2: (TS26, RT-PCR) PMID:30995482
- Ap2b1: (TS22, RNA in situ) PMID:14681479; (TS23, RNA in situ) PMID:16602821
- Ap2m1: (TS22, RNA in situ) PMID:14681479
- Ap3d1: (TS23, RNA in situ) PMID:16602821
- Apba2: (TS22, RNA in situ) PMID:14681479
- Apbb1: (TS22, RNA in situ) PMID:14681479
- Apc: (TS23, RNA in situ) PMID:21267068; (TS23, RNA in situ) PMID:16602821
- Apc2 (APC regulator of WNT signaling pathway 2): (TS23, RNA in situ) PMID:21267068
- Aph1a: (TS23, RNA in situ) PMID:16602821
- Api5: (TS23, RNA in situ) PMID:16602821
- Aplnr: (TS23, RNA in situ) PMID:16602821
- Aplp1: (TS23, RNA in situ) PMID:16602821
- Apobec3: (TS22, RNA in situ) PMID:14681479
- Apoc2: (TS23, RNA in situ) PMID:16602821
- Apod: (TS23, RNA in situ) PMID:16602821
- Apoe: (TS23, RNA in situ) PMID:16602821; (TS22, RNA in situ) PMID:14681479
- App: (TS22, RNA in situ) PMID:14681479
- Aprt: (TS22, RNA in situ) PMID:14681479
- Arc: (TS23, RNA in situ) PMID:16602821; (TS28, western) PMID:23897647
- Arf3: (TS22, RNA in situ) PMID:14681479
- Arf6: (TS23, RNA in situ) PMID:16602821
- Arfgap1: (TS26, RT-PCR) PMID:30995482
- Arfgef3: (TS23, RNA in situ) PMID:16602821
- Arg1: (TS23, RNA in situ) PMID:16602821
- Arhgap10: (TS22, RT-PCR) PMID:33482876
- Arhgap11a: (TS22, RNA in situ) PMID:14681479
- Arhgap44: (TS23, RNA in situ) PMID:16602821
- Arhgap5: (TS23, RNA in situ) PMID:16602821; (TS22, RNA in situ) PMID:17953485; 1 more
- Arhgef2: (TS27, RNA in situ) PMID:28453519
- Arhgef25: (TS23, RNA in situ) PMID:21267068
- Arhgef7: (TS23, RNA in situ) PMID:16602821
- Arid1a: (TS22, RNA in situ) PMID:14681479; (TS24, western) PMID:35020876; 1 more
- Arid1b: (TS22, RNA in situ) PMID:14681479
- Arl4a (ADP-ribosylation factor-like 4A): (TS25, RNA in situ) PMID:10980193
- Arl4c: (TS23, RNA in situ) PMID:16602821
- Arl6ip1: (TS23, RNA in situ) PMID:16602821
- Armc10: (TS28, RNA in situ) PMID:22569362
- Armcx1: (TS28, RNA in situ) PMID:22569362
- Armcx2 (armadillo repeat containing, X-linked 2): (TS28, RNA in situ) PMID:22569362
- Armcx3: (TS28, RNA in situ) PMID:22569362; (TS28, immunohistochemistry) PMID:22569362
- Armcx6: (TS28, RNA in situ) PMID:22569362
- Arnt: (TS23, RNA in situ) PMID:12502753; (TS25, RNA in situ) PMID:12502753; 2 more
- Arnt2: (TS27, RNA in situ) PMID:12502753; (TS25, RNA in situ) PMID:12502753; 2 more
- Arpc1a: (TS23, RNA in situ) PMID:16602821
- Arpc1b: (TS23, RNA in situ) PMID:16602821
- Arpp21: (TS23, RNA in situ) PMID:16602821
- Art1: (TS22, RNA in situ) PMID:14681479
- Artn: (TS23, RNA in situ) PMID:16602821
- Arvcf: (TS23, RNA in situ) PMID:16602821
- Arx: (TS22, RNA in situ) PMID:17953485; (TS22, RNA in situ) PMID:14681479
- Asah1: (TS23, RNA in situ) PMID:16602821
- Asb5 (ankyrin repeat and SOCs box-containing 5): (TS23, RNA in situ) PMID:16602821
- Ascl1: (TS23, RNA in situ) PMID:16766700
- Ascl2 (achaete-scute family bHLH transcription factor 2): (TS22, RNA in situ) PMID:14681479
- Ash2l: (TS20, RNA in situ) PMID:31315048; (TS24, RNA in situ) PMID:31315048; 2 more
- Asl: (TS22, RNA in situ) PMID:14681479
- Aspa: (TS23, RNA in situ) PMID:16602821; (TS22, RNA in situ) PMID:14681479
- Aspm: (TS23, RNA in situ) PMID:16602821
- Asrgl1 (asparaginase like 1): (TS22, RNA in situ) PMID:14681479
- Ass1: (TS22, RNA in situ) PMID:14681479
- Astn1: (TS23, RNA in situ) PMID:16602821
- Atf5: (TS22, RNA in situ) PMID:14681479
- Atf6b: (TS22, RNA in situ) PMID:14681479
- Atf7: (TS23, RNA in situ) PMID:16602821
- Atg12: (TS23, RNA in situ) PMID:16602821
- Atg16l1: (TS23, RNA in situ) PMID:16602821
- Atg3: (TS23, RNA in situ) PMID:16602821
- Atg4b: (TS23, RNA in situ) PMID:16602821
- Atg4c: (TS23, RNA in situ) PMID:16602821
- Atg4d (autophagy related 4D, cysteine peptidase): (TS23, RNA in situ) PMID:16602821
- Atg5: (TS23, RNA in situ) PMID:16602821
- Atg7: (TS23, RNA in situ) PMID:16602821
- Atic: (TS23, RNA in situ) PMID:16602821; (TS22, RNA in situ) PMID:14681479
- Atl2: (TS26, RT-PCR) PMID:30995482
- Atm (ataxia telangiectasia mutated): (TS22, RNA in situ) PMID:14681479; (TS23, RNA in situ) PMID:16602821
- Atmin: (TS23, RNA in situ) PMID:16602821
- Atp11a (ATPase, class VI, type 11A): (TS23, RNA in situ) PMID:16602821
- Atp1a1: (TS22, RNA in situ) PMID:14681479; (TS24, RNA in situ) PMID:8203495
- Atp1a2: (TS24, RNA in situ) PMID:8203495; (TS22, RNA in situ) PMID:14681479
- Atp1a3: (TS22, RNA in situ) PMID:14681479; (TS24, RNA in situ) PMID:8203495
- Atp1b1: (TS23, RNA in situ) PMID:16602821; (TS22, RNA in situ) PMID:14681479
- Atp2a2 (ATPase, Ca++ transporting, cardiac muscle, slow twitch 2): (TS26, RT-PCR) PMID:30995482
- Atp2b2: (TS21, RNA in situ) PMID:10434059
- Atp2b3: (TS22, RNA in situ) PMID:14681479
- Atp5f1a: (TS22, RNA in situ) PMID:14681479
- Atp5f1b: (TS22, RNA in situ) PMID:14681479; (TS23, RNA in situ) PMID:16602821
- Atp5f1c: (TS22, RNA in situ) PMID:14681479
- Atp5f1d: (TS22, RNA in situ) PMID:14681479
- Atp5if1: (TS23, RNA in situ) PMID:16602821
- Atp5mc2: (TS22, RNA in situ) PMID:14681479
- Atp5mc3: (TS22, RNA in situ) PMID:14681479
- Atp5mf: (TS23, RNA in situ) PMID:16602821
- Atp5pb: (TS22, RNA in situ) PMID:14681479
- Atp5pd: (TS22, RNA in situ) PMID:14681479
- Atp5pf: (TS22, RNA in situ) PMID:14681479
- Atp6ap1: (TS22, RNA in situ) PMID:14681479
- Atp6v0a1: (TS22, RNA in situ) PMID:14681479
- Atp6v0b: (TS22, RNA in situ) PMID:14681479
- Atp6v0c: (TS22, RNA in situ) PMID:14681479; (TS23, RNA in situ) PMID:16602821
- Atp6v0e2: (TS22, RNA in situ) PMID:14681479
- Atp6v1a: (TS22, RNA in situ) PMID:14681479
- Atp6v1b2: (TS22, RNA in situ) PMID:14681479
- Atp6v1d: (TS22, RNA in situ) PMID:14681479
- Atp6v1e1: (TS22, RNA in situ) PMID:14681479
- Atp6v1g1: (TS22, RNA in situ) PMID:14681479
- Atp6v1h: (TS22, RNA in situ) PMID:14681479
- Atp7b: (TS22, RNA in situ) PMID:14681479
- Atp8a1 (ATPase phospholipid transporting 8A1): (TS22, RNA in situ) PMID:14681479
- Atp9a: (TS23, RNA in situ) PMID:16602821
- Atr: (TS23, RNA in situ) PMID:16602821
- Atxn1: (TS28, RNA in situ) PMID:8789437
- Atxn10: (TS23, RNA in situ) PMID:16602821
- Aup1: (TS23, RNA in situ) PMID:16602821
- Aurkaip1: (TS22, RNA in situ) PMID:14681479
- Aurkb (aurora kinase B): (TS22, RNA in situ) PMID:14681479
- Auts2: (TS26, RNA in situ) PMID:22923088; (TS22, RNA in situ) PMID:14681479
- Avp: (TS22, RNA in situ) PMID:17953485; (TS22, RNA in situ) PMID:14681479
- Avpr1a: (TS23, RNA in situ) PMID:16602821
- Avpr1b: (TS23, RNA in situ) PMID:16602821
- Avpr2: (TS23, RNA in situ) PMID:16602821
- Axin1: (TS23, RNA in situ) PMID:21267068
- Axin2: (TS20, RNA in situ) PMID:29599703
- Axl: (TS23, RNA in situ) PMID:16602821
- Azi2: (TS23, RNA in situ) PMID:16602821
- B3galnt1: (TS22, RNA in situ) PMID:14681479
- B3galt1: (TS22, RNA in situ) PMID:14681479
- B3gat2: (TS22, RNA in situ) PMID:14681479
- B3gnt2: (TS22, RNA in situ) PMID:14681479
- B4galnt1: (TS22, RNA in situ) PMID:14681479
- B4galt3: (TS22, RNA in situ) PMID:14681479
- B4galt6: (TS22, RNA in situ) PMID:14681479
- Babam2: (TS23, RNA in situ) PMID:16602821
- Bach1: (TS22, RNA in situ) PMID:14681479
- Bahcc1: (TS23, RNA in situ) PMID:16602821
- Baiap2: (TS23, RNA in situ) PMID:16602821
- Bak1: (TS26, RT-PCR) PMID:30995482
- Bambi: (TS22, RNA in situ) PMID:14681479
- Bax: (TS23, RNA in situ) PMID:16602821
- Baz1b: (TS23, RNA in situ) PMID:16602821
- Baz2a: (TS23, RNA in situ) PMID:16602821
- Bbc3: (TS23, RNA in situ) PMID:16602821
- Bbs1: (TS23, RNA in situ) PMID:16602821
- Bbs2: (TS23, RNA in situ) PMID:16602821
- Bbs4: (TS23, RNA in situ) PMID:16602821
- Bbs7: (TS23, RNA in situ) PMID:16602821
- Bbs9 (Bardet-Biedl syndrome 9): (TS26, RT-PCR) PMID:30995482
- Bbx: (TS22, immunohistochemistry) PMID:23852417; (TS24, immunohistochemistry) PMID:23852417
- BC005537: (TS23, RNA in situ) PMID:16602821
- BC006965: (TS23, RNA in situ) PMID:16602821
- BC031181: (TS23, RNA in situ) PMID:16602821
- Bcan: (TS22, RNA in situ) PMID:14681479; (TS22, RNA in situ) PMID:17953485
- Bcas2 (BCAS2 pre-mRNA processing factor): (TS23, RNA in situ) PMID:16602821
- Bcat1: (TS22, RNA in situ) PMID:14681479
- Bcat2: (TS22, RNA in situ) PMID:14681479
- Bckdha: (TS22, RNA in situ) PMID:14681479
- Bckdhb (branched chain ketoacid dehydrogenase E1, beta polypeptide): (TS22, RNA in situ) PMID:14681479
- Bcl10: (TS23, RNA in situ) PMID:16602821
- Bcl11b: (TS26, immunohistochemistry) PMID:34473715; (TS26, immunohistochemistry) PMID:22821687; 35 more
- Bcl2l2: (TS23, RNA in situ) PMID:16602821
- Bcl6: (TS26, RNA in situ) PMID:23160044; (TS22, immunohistochemistry) PMID:23160044; 4 more
- Bcl9: (TS23, RNA in situ) PMID:21267068
- Bclaf1: (TS23, RNA in situ) PMID:16602821
- Bclaf3: (TS23, RNA in situ) PMID:16602821
- Bco1: (TS22, RNA in situ) PMID:14681479
- Bdh1: (TS22, RNA in situ) PMID:14681479
- Bdnf: (TS23, RNA in situ) PMID:16602821
- Bdp1: (TS22, RNA in situ) PMID:14681479
- Becn1: (TS23, RNA in situ) PMID:16602821
- Best1: (TS22, immunohistochemistry) PMID:23437266
- Bhlhe22: (TS22, RNA in situ) PMID:14681479; (TS23, RNA in situ) PMID:16602821
- Bicc1: (TS23, RNA in situ) PMID:16602821
- Bicd2: (TS23, RNA in situ) PMID:16602821
- Bicral: (TS22, RNA in situ) PMID:14681479
- Bin1: (TS23, RNA in situ) PMID:16602821
- Birc5: (TS22, RNA in situ) PMID:14681479
- Blk (Blk proto-oncogene, Src family tyrosine kinase): (TS23, RNA in situ) PMID:16602821
- Bmi1: (TS22, RNA in situ) PMID:14681479; (TS23, RNA in situ) PMID:16602821
- Bmp1: (TS23, RNA in situ) PMID:16602821
- Bmp3: (TS23, RNA in situ) PMID:16602821
- Bmp4: (TS22, RNA in situ) PMID:14681479; (TS23, RNA in situ) PMID:16602821
- Bmp6: (TS23, RNA in situ) PMID:16602821
- Bmp7: (TS23, RNA in situ) PMID:16602821
- Bmpr1a (bone morphogenetic protein receptor, type 1A): (TS22, RNA in situ) PMID:14681479; (TS23, RNA in situ) PMID:16602821
- Bmpr1b: (TS23, RNA in situ) PMID:16602821
- Bmpr2: (TS23, RNA in situ) PMID:16602821
- Bmx: (TS23, RNA in situ) PMID:16602821
- Bmyc (brain expressed myelocytomatosis oncogene): (TS23, RNA in situ) PMID:16602821
- Bnip2: (TS26, RT-PCR) PMID:30995482
- Bnip3: (TS23, RNA in situ) PMID:16602821
- Bnip3l (BCL2/adenovirus E1B interacting protein 3-like): (TS22, RNA in situ) PMID:14681479; (TS23, RNA in situ) PMID:16602821
- Boc: (TS23, RNA in situ) PMID:16602821; (TS22, RT-PCR) PMID:18799682
- Bok: (TS23, RNA in situ) PMID:16602821
- Bpifa2: (TS23, RNA in situ) PMID:16602821
- Bptf: (TS23, RNA in situ) PMID:16602821
- Brap: (TS23, RNA in situ) PMID:16602821
- Brca1: (TS22, RNA in situ) PMID:14681479
- Brca2: (TS22, RNA in situ) PMID:14681479
- Brd7: (TS23, RNA in situ) PMID:16602821
- Brdt: (TS23, RNA in situ) PMID:16602821
- Brinp1 (bone morphogenic protein/retinoic acid inducible neural specific 1): (TS22, RNA in situ) PMID:33760820
- Brk1 (BRICK1, SCAR/WAVE actin-nucleating complex subunit): (TS22, RNA in situ) PMID:20861187
- Brpf1: (TS27, knock-in reporter) PMID:24646517; (TS28, knock-in reporter) PMID:24646517
- Brwd1: (TS22, RNA in situ) PMID:14681479
- Bsg (basigin): (TS21, RNA in situ) PMID:9639355
- Bsn: (TS23, RNA in situ) PMID:16602821
- Btbd17: (TS23, RNA in situ) PMID:16602821
- Btbd8: (TS23, RNA in situ) PMID:16602821
- Btf3: (TS22, RNA in situ) PMID:14681479
- Btf3l4: (TS22, RNA in situ) PMID:14681479
- Btg1: (TS23, RNA in situ) PMID:16602821
- Btg3: (TS23, RNA in situ) PMID:16602821; (TS22, RNA in situ) PMID:14681479
- Btg4: (TS23, RNA in situ) PMID:16602821
- Btrc: (TS23, RNA in situ) PMID:21267068
- Bub1: (TS22, RNA in situ) PMID:14681479
- Bub1b (BUB1B, mitotic checkpoint serine/threonine kinase): (TS22, RNA in situ) PMID:14681479
- C130023C23Rik: (TS23, RNA in situ) PMID:16602821
- C130051G18Rik: (TS23, RNA in situ) PMID:16602821
- C130057M05Rik: (TS23, RNA in situ) PMID:16602821
- C1galt1: (TS22, RNA in situ) PMID:14681479
- Ca1: (TS22, RNA in situ) PMID:14681479
- Ca10: (TS22, RNA in situ) PMID:14681479
- Ca11: (TS22, RNA in situ) PMID:14681479
- Ca12: (TS22, RNA in situ) PMID:14681479
- Ca14: (TS22, RNA in situ) PMID:14681479
- Ca15 (carbonic anhydrase 15): (TS22, RNA in situ) PMID:14681479
- Ca2: (TS22, RNA in situ) PMID:14681479
- Cab39l: (TS23, RNA in situ) PMID:16602821
- Cables1 (CDK5 and Abl enzyme substrate 1): (TS23, RNA in situ) PMID:16602821
- Cacna1d: (TS27, RT-PCR) PMID:30995482; (TS28, RT-PCR) PMID:30995482; 5 more
- Cacna1g: (TS23, RNA in situ) PMID:16602821
- Cacna1s: (TS23, RNA in situ) PMID:16602821
- Cacna2d2: (TS26, RT-PCR) PMID:30995482; (TS23, RNA in situ) PMID:16602821
- Cacnb4: (TS26, RT-PCR) PMID:30995482
- Cacng1: (TS23, RNA in situ) PMID:16602821
- Cacng3: (TS23, RNA in situ) PMID:16602821
- Cacng5: (TS23, RNA in situ) PMID:16602821
- Cacng6 (calcium channel, voltage-dependent, gamma subunit 6): (TS23, RNA in situ) PMID:16602821
- Cacng7: (TS23, RNA in situ) PMID:16602821
- Cacng8 (calcium channel, voltage-dependent, gamma subunit 8): (TS23, RNA in situ) PMID:16602821
- Cad: (TS22, RNA in situ) PMID:14681479
- Cadm1 (cell adhesion molecule 1): (TS23, RNA in situ) PMID:16602821
- Cadps: (TS26, RT-PCR) PMID:30995482; (TS23, RNA in situ) PMID:16602821
- Calb1: (TS20, immunohistochemistry) PMID:18448089; (TS20, immunohistochemistry) PMID:16957084; 7 more
- Calb2: (TS23, RNA in situ) PMID:16602821; (TS22, RNA in situ) PMID:14681479; 6 more
- Calcb: (TS22, RNA in situ) PMID:14681479
- Calm1: (TS22, RNA in situ) PMID:14681479; (TS23, RNA in situ) PMID:16602821
- Calm2: (TS22, RNA in situ) PMID:14681479
- Calm3: (TS22, RNA in situ) PMID:14681479
- Caln1 (calneuron 1): (TS23, RNA in situ) PMID:16602821
- Calu: (TS23, RNA in situ) PMID:16602821
- Camk1: (TS23, RNA in situ) PMID:16602821
- Camk1g (calcium/calmodulin-dependent protein kinase I gamma): (TS23, RNA in situ) PMID:16602821
- Camk2a: (TS23, RNA in situ) PMID:16602821
- Camk2b: (TS23, RNA in situ) PMID:16602821
- Camk2d: (TS23, RNA in situ) PMID:16602821
- Camk2g: (TS22, RNA in situ) PMID:14681479; (TS23, RNA in situ) PMID:16602821
- Camk4: (TS23, RNA in situ) PMID:16602821
- Camkk1: (TS23, RNA in situ) PMID:16602821
- Caml: (TS23, RNA in situ) PMID:16602821
- Camta1: (TS26, RT-PCR) PMID:30995482; (TS23, RNA in situ) PMID:16602821
- Camta2: (TS23, RNA in situ) PMID:21267068
- Cant1: (TS22, RNA in situ) PMID:14681479
- Cap1: (TS23, RNA in situ) PMID:16602821
- Capg: (TS23, RNA in situ) PMID:16602821
- Caprin1: (TS23, RNA in situ) PMID:16602821
- Carm1: (TS23, RNA in situ) PMID:16602821
- Carns1: (TS22, RNA in situ) PMID:14681479
- Cars1: (TS22, RNA in situ) PMID:14681479
- Casc3: (TS20, RNA in situ) PMID:27780844
- Cask: (TS22, RNA in situ) PMID:14681479
- Casp3: (TS28, immunohistochemistry) PMID:17075904; (TS21, immunohistochemistry) PMID:28414797; 5 more
- Casp6 (caspase 6): (TS23, RNA in situ) PMID:16602821
- Casp8: (TS23, RNA in situ) PMID:16602821
- Casr: (TS23, RNA in situ) PMID:16602821
- Cbfa2t2: (TS27, RNA in situ) PMID:19618476; (TS23, RNA in situ) PMID:19618476; 1 more
- Cbfa2t3: (TS23, RNA in situ) PMID:16602821
- Cbfb: (TS22, RNA in situ) PMID:14681479
- Cbln1: (TS23, RNA in situ) PMID:16602821
- Cbln2 (cerebellin 2 precursor protein): (TS27, RNA in situ) PMID:16930405; (TS23, RNA in situ) PMID:16930405; 1 more
- Cbln3 (cerebellin 3 precursor protein): (TS23, RNA in situ) PMID:16602821
- Cbln4: (TS23, RNA in situ) PMID:16602821
- Cbr1: (TS22, RNA in situ) PMID:14681479
- Cbs: (TS20, RNA in situ) PMID:12588964; (TS22, RNA in situ) PMID:14681479; 1 more
- Cbx1 (chromobox 1): (TS22, RNA in situ) PMID:14681479
- Cbx5: (TS23, RNA in situ) PMID:16602821; (TS22, RNA in situ) PMID:14681479
- Ccdc163 (coiled-coil domain containing 163): (TS23, RNA in situ) PMID:16602821
- Ccdc91: (TS23, RNA in situ) PMID:16602821
- Cck: (TS23, RNA in situ) PMID:16602821; (TS24, immunohistochemistry) PMID:10920050; 2 more
- Cckbr (cholecystokinin B receptor): (TS23, RNA in situ) PMID:16602821
- Ccl12: (TS23, RNA in situ) PMID:16602821
- Ccl17: (TS23, RNA in situ) PMID:16602821
- Ccl2 (C-C motif chemokine ligand 2): (TS23, RNA in situ) PMID:16602821
- Ccl25: (TS23, RNA in situ) PMID:16602821
- Ccl5: (TS23, RNA in situ) PMID:16602821
- Ccl7: (TS23, RNA in situ) PMID:16602821
- Ccn1: (TS22, RNA in situ) PMID:14681479
- Ccn2: (TS26, RNA in situ) PMID:42336027
- Ccn3: (TS23, RNA in situ) PMID:16602821
- Ccna2: (TS22, RNA in situ) PMID:14681479; (TS23, RNA in situ) PMID:16602821
- Ccnc: (TS23, RNA in situ) PMID:16602821
- Ccnd1: (TS20, RNA in situ) PMID:29599703; (TS20, immunohistochemistry) PMID:35563756; 3 more
- Ccnd2: (TS22, RNA in situ) PMID:14681479; (TS23, RNA in situ) PMID:16602821
- Ccnd3: (TS23, RNA in situ) PMID:16602821
- Ccnl2: (TS22, RNA in situ) PMID:14681479
- Ccnt1: (TS23, RNA in situ) PMID:16602821
- Ccr4: (TS23, RNA in situ) PMID:16602821
- Ccr5: (TS23, RNA in situ) PMID:16602821
- Ccr6: (TS23, RNA in situ) PMID:16602821
- Ccr7: (TS23, RNA in situ) PMID:16602821
- Ccr9: (TS23, RNA in situ) PMID:16602821
- Ccrl2: (TS23, RNA in situ) PMID:16602821
- Ccser2: (TS26, RT-PCR) PMID:30995482
- Cd164: (TS21, RNA in situ) PMID:10491205
- Cd200: (TS23, RNA in situ) PMID:16602821
- Cd200r1 (CD200 receptor 1): (TS23, RNA in situ) PMID:16602821
- Cd247: (TS23, RNA in situ) PMID:16602821
- Cd38: (TS22, RNA in situ) PMID:14681479

Structure: neocortex
Identifier: EMAPA:32842
Parent terms: part of cerebral cortex; part of pallium
Child terms with annotated genes: neocortex layer (511); neocortex region (326); prelimbic area (11)
